Organism: Homo sapiens
Source: ChEA3, GTEx co-expression library
Content: the 300 genes whose expression follows the factor's most closely across GTEx samples

Co-expressed genes (300):
ZNF549, RPAP2, ZNF671, ZNF30, ZNF285, SMG1P7, KCTD6, ZNF419, POLR3F, VN1R1, FOXD4, ADAM20P1, CRYGS, ZIK1, FGF17, ZNF605, ALS2, ZNF382, MYT1, ZNF772, LINC02693, SRRM3, ZNF551, TMEM145, ZNF814,
ZNF132, TMEM266, BRICD5, ZNF461, KCNK9, TMEM178A, PPFIA4, KPTN, VSX1, SRRM4, XKR7, TMEM161B-DT, EN2, PSPN, MTCL1, ZNF112, ZIC5, UBAP1L, PAX6, GRIN2C, CCNP, CNPY1, TRIM67, GRIK2, CACNA1A,
ZIC4, CCDC175, ZNF286B, PPIP5K1, RBM4B, LINC02054, ZNF614, KCNC1, ZIC3, SPTBN4, BARHL2, LRRC74BNL, ZIC2, NPIPA2, TMC2, KCTD2, TAS2R4, PCDHGC4, MTCL2, UNCX, GPR137C, NEUROD1, BIVM, SLC35F4, VARS2,
ZNF420, ADAM22, PRR35, GABRD, MCF2L, AMER3, GRM1, KLC2, CLVS2, LINC00304, ZFP37, ZSCAN30, TUBA8, ZBTB41, TRIM9, DISP2, ZBTB18, SLC8A2, USP22, NKAPD1, KCND2, CDH15, RGS11, ETV1, RNF112,
MIR124-1HG, NRXN2, ST8SIA5, MMP24, CAMK4, KCNT1, GRM4, CBLN1, CAMK2B, CRTAM, TFAP2E, MAST1, KLHL3, ADAM11, RBFOX3, NREP, SHISA8, C20orf204, DNAJC9, GABRA6, ZNF542P, STXBP5L, ZNF879, ZNF510, PCLO,
CAMKK2, SCN2A, SHF, ZNF195, STRC, ZFP82, NPTX1, FGF9, OIP5-AS1, ZGLP1, NEUROD2, ZNF337, ZNF702P, ZNF781, CHN2, BARHL1, USP45, CRTC1, CELSR3, AKAIN1, PRRT2, ELAVL3, PHEX-AS1, PAXIP1, TMEM81,
TLX3, ENO2, PKD1, SRGAP3, RHBDL1, WSCD2, CA10, GALNT9, FAM131C, ZNF175, UNC80, MEGF11, ZNF566, RIT2, GRAMD1B, OTX2, MDGA1, FERRY3, PAK5, CBLN3, SYT4, TIAM1, MAPK8IP3, SLC6A7, ZIC1,
ZNF721, ACAP3, ZBTB46, TMEM120B, CKMT1B, FSTL5, VAX2, GLCE, FOXD4L1, STXBP1, DFFB, MADD, ZNF585B, LZTS3, SH3GL2, PLK5, GLMN, MKRN7P, ASIC3, IGLON5, RAB26, KIAA0513, TMEM132E, CDH22, DGCR5,
ZFYVE28, TDRKH-AS1, POLB, GACAT2, TNFRSF25, RGS17, NPIPA1, DIRAS2, SLC35B4, CROCCP3, CHD7, ZNF493, ZKSCAN8P1, PSD3, VWC2, ABCG4, CACNG2, TUBGCP4, TBC1D24, SBK1, KCNA1, ZNF521, VPS53, ZBED8L, TUBB4A,
TLE2, TRMT9B, NKAIN1, GPR162, ZFP30, CALN1, NRXN3, ZNF528, ZNF304, ZKSCAN5, SYT2, PCDHA8, ZNF404, CARMIL3, AP3B2, MCM3AP-AS1, SCN8A, ANK3, ZNF253, SYNGR1, TMEM151B, PGBD1, SPOCK1, NDRG4, ZNF576,
KBTBD6, SLC12A5, LCN8, MICAL2, STAM-DT, CDH18, GRIA4, PURG, GDNF-AS1, FBXO44, GPR83, KCNAB3, LINC02110, TRIM46, STX1B, IGSF21, OR1F1, MSANTD4, GPR148, CADM3, CDH10, MATCAP1, SPIN3, LINC01719, FGF3,
ZNF582-DT, ZP2, C3orf18, LINC02060, ZC3H8, ABLIM1, PVALEF, RBFADN, CACNA1B, NMNAT2, SPHKAP, JRK, CAPN10-DT, PWAR6, IQSEC3, CNTN6, KCTD8, OBI1, CLASP1, ZNF776, ZNF302, KLHL22, MAB21L1, ZNF221, ANKS6

Transcription factor: ZNF547 (zinc finger protein 547)
